# PLB985

Organism: Homo sapiens
Source: Harmonizome dataset Achilles Cell Line Gene Essentiality Profiles
Set type: cell line
Association: gene-cell line associations by sensitivity of cell line to gene knockdown
Measurement: relative cell proliferation

Increased fitness (314):
APLP1, RAB11FIP3, CIB2, EFEMP2, SYNJ2, ACTR3, MBD3, NDUFA11, GRB10, TRAFD1, DDIT4, IGF2, NOTCH1, B4GALT2, DUS3L, BMP15, CCL26, ARRB1, IGSF8, ZNF787, CABLES1, DDB2, ZNF398, H3C7, QSOX1,
SPI1, RBM26, TMPRSS11D, GNAQ, GLP1R, CLDN14, CLASRP, DTNB, MIB1, BLOC1S1, VPS29, UPF1, NUDT6, ZNF230, RAB34, CYP21A1P, FCGBP, CXCL11, RASL10A, ST8SIA1, ZNF358, CALML4, CLEC2D, PPP1R3A, H3C10,
P3H2, UBR1, SLC45A2, SLU7, MAB21L2, RAD23A, SPATS2L, LAMB3, TNFSF13B, OR10J1, SLC7A10, NR1H4, ZNF624, TBXT, ATRX, DSTYK, HMGN2, RGS11, NTAN1, ENC1, ARHGDIB, CELA2A, TAL1, HDAC7, PPP1R1A,
RGSL1, LILRB1, TRIM54, LUC7L2, GH1, GLYCTK, ZNF101, RIOK1, ERCC1, PPP1R12B, IL10, BCS1L, TMPRSS5, DRD3, DCTN1, SAMD4B, IGBP1P1, FAT2, RARA, SMS, MRPS16, WTAP, NEUROD4, NDUFB4, AMY2B,
CTSG, SRP9, ACHE, CRP, PLD6, ADCK5, HPS6, FOXD1, FGF13, BBS4, MSMO1, HIVEP1, CTSH, CYP21A2, RAB20, LOC442028, RPS6KA4, FOXS1, NR2E1, GRAP, HSD17B1, FOXC1, GUSBP4, FBXW4P1, TUBB4B,
TSKU, ARPC2, DKK3, HTR6, GATA6, DUX3, PHPT1, KATNB1, SOX9, DOCK5, SLC27A6, CD320, ADAMTS16, H2BC18, PTPRU, IL36A, FBXO11, RALGAPA1, MYL7, ERBB2, HMSD, NOG, FOXH1, NME7, ABHD14A,
GPX3, OR10A2, CST4, CITED2, KLHL4, IGBP1, LYVE1, NODAL, CRKL, KRTAP10-5, HIF1A, TRIM33, POLB, UMODL1, BAZ1B, POLD1, TNPO1, ATXN10, AGBL2, KIF13B, WDR33, COL8A1, SLC35F2, EXOSC1, SKIL,
COX6B2, BLOC1S1-RDH5, ZNF460, MAT1A, PSMD14, RAB28, FXYD2, MCM3, HSD11B2, PRICKLE1, FRAS1, DNAI7, SERTAD3, NDUFC2-KCTD14, UBE3B, ARHGEF2, MAP3K13, ALS2CL, NTRK1, MMP24, FUT6, H2AC16, CYB5A, SLC6A8, MYO3A,
GLE1, HLA-DPA1, SYNPR, TNFSF12-TNFSF13, SLC25A18, LILRA4, PLS3, H2AC12, KRT79, ZNF461, HOXB6, H1-2, EIF2AK1, RHOG, ARHGEF25, KLK4, FPGT, TRPC7, ARL1, GDF11, CTSD, PCDHB10, APOBEC3G, CALML5, POLN,
TLR5, PSMA8, ANXA8, UBXN6, KCTD7, HARS1, PKD2, RPTOR, BOK, NANP, MUSK, IRF9, ATF4, PPP1R16A, SCUBE3, OAT, PRMT6, HCK, DDX46, KIF17, HIPK4, BMP5, HMGXB4, GGH, ZNF8,
ING2, SEC24B, AIFM3, CRELD2, GRIN2A, VPS26A, PRKAR2A, PIK3CB, PMF1-BGLAP, FOXE3, SNRPB2, CBX6, TBC1D25, RAB7A, KAT8, IL4R, EPC1, LYRM2, HS6ST3, CXCR6, OLFML2B, AUP1, SPHK1, ADCY3, PLD2,
ARID1B, TRPM2, PAQR3, DHX15, HRH2, PLAAT1, RCSD1, NUMA1, CABP4, TOPORS, PNPLA5, CAP1, LARGE1, GPR75, F3, IGFBP4, SLC28A1, ZNF48, ESX1, BGLAP, GCM1, ZNF92, EPS15L1, ZNF738, ADRA1B,
PARP1, MED4, HYOU1, FOXD4L5, ZFP36L1, NR6A1, PRDX3, HBG1, ZIM2, RNF167, EPRS1, P2RY8, ULK2, GPR35

Decreased fitness (325):
ADAM12, GABRR3, RBKS, SYNCRIP, PHLPP1, AP3M2, TAS2R10, CETP, ZNF100, SOCS6, CD1C, AKR7A2P1, CD72, AIRE, ERP44, ZNF208, AXL, SLC25A40, HEY2, RABIF, CDS1, PM20D1, PCGF6, WDR90, CYBA,
JOSD1, CTSC, SSTR1, KRT3, HADHB, MAPK14, ULBP1, PMS2, YPEL2, AKR7L, MAP6, ZBTB25, ZNF93, ROBO3, NDUFB3, BST2, METTL14, NRAS, SENP5, IKZF2, LYAR, NGF, TAF1A, RAF1, H4C5,
CNGA1, OR1S2, PNLIPRP1, MGP, CDKL3, MFNG, NAAA, KRT6C, HNRNPH3, CPNE3, TCEA3, TDRD9, OR12D3, MAP3K8, CAPN12, F2, PTRH2, FBH1, PYROXD1, L3MBTL4, AKR7A3, UHMK1, RYK, F2RL1, PLA2G6,
RUFY1, SASH3, ARSA, VSX2, KRT23, FABP1, ACTL8, PDE4DIP, PDCL, FAHD1, BAG4, EBAG9, RING1, YWHAB, SEMA7A, LOC100653162, FBXO9, ATP6V1C2, CAMKV, PTGR1, ATP10A, GYS2, KRT6A, CLXN, ZNF672,
TOM1, IKZF4, RSAD1, NSMCE1, EXOSC4, ZNF273, SHC4, ZNF433, CIB4, POM121, GUCA2A, SIRT2, HDAC8, PNP, GLRX2, ADPGK, NT5M, GPR15, GPR151, FRMPD2, PADI3, CLCA1, KRT8, ZNF525, ELF1,
KRT6B, ADK, LAPTM4A, VPS11, TLR4, EYS, TWF1, MAP3K14, ACTR6, PPT2-EGFL8, DNAI1, EIF2AK2, TRPM1, TBX5, PCSK1, ZNF708, LCK, HSPA14, AHCY, RDH5, NAALAD2, SLITRK4, FOXA3, TRPC3, SLC6A20,
MVD, PPIL1, ZNF12, SLCO4A1, TRIM68, RPS6KA1, ZBTB3, PGLS, SLC9A8, LYPLA1, APPBP2, MGAT2, ECI2, ZNF676, SAR1B, ANGPT2, NCOR1, SCN11A, STK17A, GLP2R, MYB, IL20, OSGEP, LMO1, FECH,
ADGRF1, MRM3, ZNF253, FMNL1, KHDRBS2, ME2, NOX4, CHGA, TCEA1, ZNF485, HLA-DMB, TBC1D2B, COL4A2, PPP1R3F, XBP1, UBE4B, PTS, PLSCR4, MS4A6A, CEPT1, FBXL20, PCDHGA5, IGF2R, TAS2R60, DMBT1,
ATP6V1D, ANP32B, ATIC, CYP11A1, ZNF613, DLST, AHCTF1, ACTC1, CEBPA, TMPRSS13, GPR19, ZNF599, CCT5, GNAT1, GNPTAB, VPS37A, RPL22, TBL1XR1, LSAMP, REG1B, ORM2, POLR2J, NONO, NDUFB6, TWNK,
CDK13, BIRC5, GALNT3, ITGA6, TAS2R50, STX12, IFNA8, HOXC10, ACVR2B, RARRES1, LRP6, PCDHA6, HYAL1, MOB4, PLOD1, CTSE, THBS1, TMLHE, CCND3, GPR143, EBF1, ADAM23, UBXN8, SEMA6D, DYNLL1,
RASL11B, CENPF, NGB, WDR11, PPP1CA, TP53BP1, PLAGL2, RASGRP3, CYLD, OLFM1, SLC35E2B, ZNF79, LYZL1, LY75, TAF3, HMMR, HSPA8, BCLAF3, RYR2, CCKBR, COG3, NUP153, KRT4, SLC5A9, ANP32E,
HCAR2, TCERG1L, BPGM, ALG1L1P, ATP5F1C, SLC12A8, OR1N2, NR5A1, TAS1R2, COX4I1, SLC18A2, NRF1, HOXA6, ADAMTS3, COL11A1, BBX, NAA25, EPCAM, RLF, MEX3C, FN3K, GUK1, TAF8, PRG3, GFOD1,
ACLY, STRN4, CPA4, USP49, POFUT1, ZNF117, HOXC8, ATP6V1E2, MYH7, MED19, CLCA4, TGFA, MTHFD1, PCDHA8, CYP2R1, FGD1, HNF4G, CARS1, SLC13A3, CASP8, GK2, YME1L1, RTP1, PLPP2, TM7SF2
